# telomeric loop formation

Organism: Gallus gallus
Source: Gene Ontology annotations
Aspect: biological process
Evidence codes: IBA biological aspect of ancestor; IEA electronic annotation; ISS sequence or structural similarity

The process in which linear telomeric DNA is remodeled into duplex loops, by the invasion of a 3' single-stranded overhang into the duplex region.

Genes annotated directly (2):
- DCLRE1B (DNA cross-link repair 1B): involved in, IEA; ISS
- TERF2 (telomeric repeat binding factor 2): involved in, IBA

Identifier: GO:0031627
Synonyms: T loop biosynthesis; T loop formation; t-loop biosynthesis; t-loop formation
Parent terms: is a telomere maintenance
